Transcription factor: NEUROG1 (neurogenin 1)
Species: Homo sapiens
Database: ChEA3, GTEx co-expression library
Content: the 300 genes whose expression follows the factor's most closely across GTEx samples

Co-expressed genes (300):
FAM138A, LINC02900, DDX11L1, MTRNR2L6, MTRNR2L2, MTRNR2L10, OR4F5, EIF3CL, FAM41C, MTRNR2L3, PRADC1, MTRNR2L8, MTRNR2L1, MIR375, NDUFV3, POLR2J, COX6B1, UQCR11, TIMM8B, NDUFS6, CIAO2B, CHCHD10, UQCRQ, ATP5ME, UQCR10,
NDUFB9, TCF15, UQCC2, SLIRP, NDUFB10, MRPS24, MRPL12, NDUFV2, NDUFA12, TMEM126A, NDUFA7, COX7A1, MRPS7, COX5B, COX6A2, ATP5MK, NDUFA2, GTF3C6, MRPS10, PAM16, NDUFA3, RPP25L, COPS5, MRPS11, MRPL15,
ATP5F1D, MRPL46, ATP5MF, PSMB6, KGD4, EMC6, ATP5PF, C19orf47, S100A1, NDUFB3, HIGD1B, GADD45GIP1, COX5A, TACO1, IDH2, ECSIT, MRPL58, NUDT8, NDUFB11, SNRNP35, COQ5, NDUFB2, MRPL27, NDUFB5, MAPKAPK3,
NDUFA6, NDUFB6, TIMMDC1, MTRES1, NDUFS7, MTLN, NDUFB7, ETFB, CYC1, TIMM21, MRPL52, POMP, MYL3, COX7B, DMAC2, GTF3A, SNAPIN, ATP5PD, POLDIP2, H3C15, ESRRA, MSRB2, TRIM54, MRPL41, THAP4,
NDUFAF1, MRPS28, ZC3HC1, ATP5MC1, NDUFA8, UQCRC1, NDUFA1, SLC25A11, SRL, PSMB5, RP9, MALSU1, MRPS18A, GOT2, POLR2I, ATP5PO, RTN4IP1, KIF1C, SDHB, NDUFA13, TCAP, KEAP1, GATD3, MRPS17, MRPS9,
TNNC1, ANAPC11, AK1, MRPS22, MYL2, HADHB, HIGD2A, UBE2D4, FABP3, HADHA, MDH2, MCRIP2, COX10, UNC45B, SAMM50, NDUFAF8, MRPL51, TMEM143, TRPT1, UQCRFS1, HSDL2, ROMO1, MICOS13, MRPL1, NDUFB1,
COA6, PLPP7, ACOT13, NAA10, BOLA3, MTERF3, NDUFS3, ACTN2, MRPL47, PSMD7, PPP2R3B, CKMT2, MRPS18B, NDUFS8, NDUFB4, MYOM2, COQ3, PSMB11, CHCHD4, VDAC1, COX8A, FXN, SGCG, MLYCD, HRC,
NDUFA9, CCDC43, COQ9, PACSIN3, FITM1, PET100, CHCHD1, MRPL40, MIR4479, RMDN1, UBAC1, EMC8, NMNAT1, TTC1, OPA3, EMC3, UBL4A, FRMD3, SNRNP25, TIMM10, MRPL19, TAF12-DT, NDUFC1, ENDOG, SMIM26,
ZSCAN16-AS1, ECH1, HHATL, MYOM1, MRPS2, SIRT5, PARVB, PDHX, IFNL4, UBXN2A, MYOM3, MRPS16, RBX1, DNAJC19, MRPL20, TAF13, RPL29P2, MIMS1, HBS1L, MRPS18C, PSMC3, SLC25A20, RNFT1-DT, RRAGD, POPDC3,
MACROD1, FXR2, COMMD1, SMIM30, MFN2, PERM1, CPTP, MRPL23, GYS1, DCUN1D2, LTAP1, SNF8, MRPS33, FH, FMC1, OBSCN, HAX1, SGTA, NDUFS5, MRPS31, ATP5MJ, NDUFS1, COX4I1, USE1, ENO3,
TPRKB, MRPL22, RPL3L, NDUFAB1, ZNF106, MRPS12, LDB3, ECI1, SPAG7, ETFDH, TIMM29, STYXL2, FASTKD5, MLIP, TNNI3, PDHB, TRDN, LIAS, LRRC2, AIMP2, COX6C, UQCRHL, PFDN6, MRPL37, BCYRN1,
SDHC, ZP4, ETFA, WDR77, BCL2L13, GTPBP8, IMMT, RPP14, MRPL38, GNPAT, MRPL35, ACO2, MRPS5, ATP5PB, COQ10A, MB, NUDT19, COX17, PTGR2, ASB11, MYO18B, MYPN, ALPK2, CHCHD3, SLC25A4
